Organism: Homo sapiens
Source: DSigDB
Evidence: approved drug, PubChem bioassay activity

Targets (1):
- ACHE (acetylcholinesterase (Yt blood group))

Compound: PRALIDOXIME CHLORIDE
